U2-type prespliceosome
Homo sapiens, Gene Ontology annotations

A spliceosomal complex that is formed by association of the 5' splice site with the U1 snRNP, while the branch point sequence is recognized by the U2 snRNP. The prespliceosome includes many proteins in addition to those found in the U1 and U2 snRNPs. Commitment to a given pair of 5' and 3' splice sites occurs at the time of prespliceosome formation.

Identifier: GO:0071004
Synonyms: major prespliceosome
Parent terms: is a U2-type spliceosomal complex; is a prespliceosome
Aspect: cellular component
Evidence codes: IBA biological aspect of ancestor; IDA direct assay; IEA electronic annotation

Genes annotated directly (4):
- DDX42 (DEAD-box helicase 42): part of, IDA PMID:36797247
- SF3A1 (splicing factor 3a subunit 1): part of, IDA PMID:10882114; IBA
- SNRPC (small nuclear ribonucleoprotein polypeptide C): part of, IEA
- U2AF2 (U2 small nuclear RNA auxiliary factor 2): part of, IDA PMID:2531895; IBA

Genes annotated directly: part of, IBA (14):
- PRPF40A (pre-mRNA processing factor 40A)
- SNRPG (small nuclear ribonucleoprotein polypeptide G)
- SF3B1 (splicing factor 3b subunit 1)
- SF3A2 (splicing factor 3a subunit 2)
- LSM7 (LSM7 homolog, U6 small nuclear RNA and mRNA degradation associated)
- LUC7L2 (LUC7 like 2, pre-mRNA splicing factor)
- SNRPGP15 (small nuclear ribonucleoprotein polypeptide G pseudogene 15)
- LUC7L3 (LUC7 like 3 pre-mRNA splicing factor)
- LUC7L (LUC7 like)
- SNRNP70 (small nuclear ribonucleoprotein U1 subunit 70)
- SNRPB (small nuclear ribonucleoprotein polypeptides B and B1)
- SNRPN (small nuclear ribonucleoprotein polypeptide N)
- PRPF40B (pre-mRNA processing factor 40B)
- PRPF39 (pre-mRNA processing factor 39)
